Relations of Homo sapiens TRMO in MSigDB transcription factor motif sets, through Pathway Commons

TRMO has its expression controlled by ARNT; ELK1; FOXO4; MAX; MYC; SREBF1.